XYLB
Homo sapiens, miEAA, NPInter mature

microRNAs (20):
hsa-miR-133a-3p, hsa-miR-133b, hsa-miR-3148, hsa-miR-3180-3p, hsa-miR-34b-3p, hsa-miR-425-3p, hsa-miR-4263, hsa-miR-500a-3p, hsa-miR-501-3p, hsa-miR-508-3p, hsa-miR-520a-3p, hsa-miR-520g-3p, hsa-miR-520h, hsa-miR-525-3p, hsa-miR-532-3p, hsa-miR-539-5p, hsa-miR-580-3p, hsa-miR-595, hsa-miR-664a-3p, hsa-miR-888-3p
